Organism: Homo sapiens
Source: ChEA3 tissue library, breast
Content: genes co-expressed with the factor in samples of this tissue

Co-expressed genes (300):
TEX13A, HAUS6P1, RRN3P1, RP11-718B12.1, ZNF44, RP11-762H8.2, ZNF529, ZNF382, PECR, MTND1P10, CALN1, FLVCR1, HOGA1, SEC14L3, FAM27D1, RP11-381O7.3, HSP90AA5P, RP1-15D7.1, SACK1C, RP11-552E4.3, ZMYM6, RBMXP1, TRAV8-3, FAM163A, LAMTOR3P2,
FDXACB1, RINL, MYCBPAP, HLA-T, OR2A14, AMER2, NANOGNB, NXT1P1, TOX4P1, POLN, RBM48, KRTAP9-6, FAUP2, ATP1B3P1, SUCLG2P2, PPP1R3G, ZNF548, CFAP299, SLC25A34, RP11-756D7.1, PRDM14, RP11-34P1.1, CTD-3105H18.14, RBMXL1, RP11-655B23.1,
PABPC1P11, CCR8, KCNJ10, MTND2P3, AGGF1P8, RP11-1324A7.2, RNASE11, RP11-79J24.1, RP11-444B24.2, OR4C9P, PINLYP, RP11-262M14.2, RP11-281O15.5, ZNF101, RP11-667K14.8, SLC51A, DEFB108B, AC129778.2, RP11-368M16.8, RP11-548H18.2, XRRA1, EBLN2, ARL4AP1, RPS27AP14, GDPD4,
AGGF1P7, PMS2P11, C12orf56, RP11-129H15.4, PPP6R2P1, USP11, ACTBP12, OR4A49P, RPH3A, ZNF663P, CFAP107, IFNG, TRMT10B, CTD-2349B8.1, FAM131A, RP11-271K11.1, GPR75, PLEKHA3P1, HSFY1, RPL5P19, OR2A25, NBPF17P, GABRG3, LSM3P4, CTD-3214H19.12,
BEAN1, CTB-159G17.3, OOEP, CTD-2014N11.1, ZNF157, RP11-798G7.4, LRRC19, AC002400.1, PYHIN1, IGHV3-35, ZNF17, SETD1A, SUPT20HL2, UBE2Q2P2, RIMS1, AGGF1P4, RP11-382D8.3, PSMD11, AC105443.2, RP11-74M13.5, PSMA6P1, S1PR4, RP11-468E2.4, HSP90AB7P, TMPRSS11B,
CH17-60O17.11, IGHVII-44-2D, TVP23A, ZNF99, TRIM60, KRT8P17, APOC1P1, CTD-3222D19.2, TBC1D29P, FBXW4P1, CYP3A43, RP11-566K19.12, PRKD2, RP11-383G6.4, ZFP37, MTCO3P21, LRRIQ1, FAM74A4, AGGF1P5, BATF3, RP11-23E10.4, PRMT1P1, TPT1P3, ICAM4, SMIM21,
ARHGAP23P1, SPMIP8, TIAM2, CARMIL3, ANKUB1, SLC9A7P1, DDX50P1, RP11-182N22.7, ANKRD45, GJD4, ZNF843, FAUP1, RP11-386I23.1, C3orf62, ACADL, LRRC2, NPY6RP, RP11-113C12.4, HNRNPA1P65, NBPF12, CEP41, GGNBP1, JMY, UBE2FP1, GFRAL,
RP11-693N9.2, OR7D2, USP9YP21, KIAA0408, TAGAP, BTBD6P1, NKAP, AC083899.1, RP11-548K12.1, RPL7P56, APBA2, ARHGDIG, AC006499.1, TNFRSF1B, AC025335.1, COPS7B, RP11-15G8.1, RPL21P135, HRH4, CCNB3P1, TRIM51EP, SNX29P2, PMCHL2, AC131097.4, VSTM4,
CNDP1, ZNF233, OTUD6A, IGHVII-28-2, RP11-347C12.3, MTCO1P25, GPAA1P2, PRSS27, RP11-995C19.2, AMD1P4, DAND5, CD40LG, POMZP3, RP11-126O22.6, CD96, RBMXP4, SPIB, RP3-393P12.1, TRBC2, LRRC10, PRAM1, ZC3H12D, CYLD, NXT1, TLCD2,
OR2A12, LILRA2, DLEC1, DHFR2, CDK5RAP1, WNT9B, IL12RB1, GABRB3, SLC25A19, KIN, RP11-621K7.1, SYT5, ASB18, GYPE, RP11-454F8.2, CTD-2651B20.4, BNIP3P28, RPL32P9, SYTL4, ARL8A, DUS3L, ZNF461, THOC5, ABCB9, CHRNB4,
ZNF844, NFATC3, KCNJ14, CLBA1, IGLON5, RP11-399F4.1, PSAT1P2, PNLIPP1, KRT19P2, ZNF835, RPLP1, LPO, TRAV9-2, RP11-480I12.9, RP11-33O4.2, NOL9, SNRNP35, TMEM130, PIGL, RP11-346I3.2, RP4-614C10.4, ZFP82, USP16, LDHBP1, MTND4P30,
CRIPTO3, BCL2L15, RP11-989E6.13, RP11-209M4.1, SLC68A1, RP11-510P12.1, PRPH2, BMS1P17, RP11-339B9.1, RP1-161N10.1, ZNF404, PHLPP1, SLITRK2, CR769776.3, PTGES3L, LRRFIP1, MAP2K6, SLC9B1P4, DUSP28, RP11-213G2.5, GOLGA2P11, RPS2P24, APOBEC3A, ABCA8, CTC-484M2.1

Transcription factor: NR4A2 (nuclear receptor subfamily 4 group A member 2)
